Organism: Mus musculus
Source: Enrichr library MGI Mammalian Phenotype Level 4 2024
Set type: genes associated with a phenotype
Resource: http://www.informatics.jax.org/

Genes (22):
- Spns2 (SPNS lysolipid transporter 2, sphingosine-1-phosphate)
- Sms (spermine synthase)
- Themis (thymocyte selection associated)
- Tppp3 (tubulin polymerization-promoting protein family member 3)
- Psmb11 (proteasome (prosome, macropain) subunit, beta type, 11)
- Itgb2 (integrin beta 2)
- Ifng (interferon gamma)
- Bach2 (BTB and CNC homology, basic leucine zipper transcription factor 2)
- Ccr4 (C-C motif chemokine receptor 4)
- Stk26 (serine/threonine kinase 26)
- Ccr5 (C-C motif chemokine receptor 5)
- Rhoh (ras homolog family member H)
- Spred1 (sprouty protein with EVH-1 domain 1, related sequence)
- Chd7 (chromodomain helicase DNA binding protein 7)
- Socs1 (suppressor of cytokine signaling 1)
- Tle4 (transducin-like enhancer of split 4)
- Sesn1 (sestrin 1)
- Ltbr (lymphotoxin B receptor)
- Nfil3 (nuclear factor, interleukin 3, regulated)
- Stat1 (signal transducer and activator of transcription 1)
- Tbk1 (TANK-binding kinase 1)
- Gmds (GDP-mannose 4, 6-dehydratase)

Gene set: Increased NK T Cell Number MP:0008039
